Organism: Homo sapiens
Source: miEAA, miRTarBase mature

microRNAs (34):
hsa-miR-4497, hsa-miR-6890-3p, hsa-miR-2467-5p, hsa-miR-3163, hsa-miR-448, hsa-miR-548ay-3p, hsa-miR-185-5p, hsa-miR-4749-5p, hsa-miR-1178-3p, hsa-miR-548t-3p, hsa-miR-6787-5p, hsa-miR-340-5p, hsa-miR-4768-3p, hsa-miR-153-3p, hsa-miR-1908-5p, hsa-miR-6847-3p, hsa-miR-711, hsa-miR-548at-3p, hsa-miR-548ap-3p, hsa-miR-663a, hsa-miR-4666a-3p, hsa-miR-1-3p, hsa-miR-495-5p, hsa-miR-4740-3p, hsa-miR-548as-3p,
hsa-miR-542-3p, hsa-miR-4317, hsa-miR-4706, hsa-miR-338-5p, hsa-miR-3691-3p, hsa-miR-34a-5p, hsa-miR-92a-3p, hsa-miR-548aa, hsa-miR-382-5p

microRNA set: CTTN
